Organism: Homo sapiens
Source: Probes & Drugs

Targets (16):
- GABRP (gamma-aminobutyric acid type A receptor subunit pi): positive allosteric modulator
- GABRQ (gamma-aminobutyric acid type A receptor subunit theta): positive allosteric modulator
- GABRA4 (gamma-aminobutyric acid type A receptor subunit alpha4): positive allosteric modulator
- GABRB1 (gamma-aminobutyric acid type A receptor subunit beta1): positive allosteric modulator
- GABRB2 (gamma-aminobutyric acid type A receptor subunit beta2): positive allosteric modulator
- GABRB3 (gamma-aminobutyric acid type A receptor subunit beta3): positive allosteric modulator
- GABRA2 (gamma-aminobutyric acid type A receptor subunit alpha2): positive allosteric modulator
- GABRA1 (gamma-aminobutyric acid type A receptor subunit alpha1): positive allosteric modulator
- GABRE (gamma-aminobutyric acid type A receptor subunit epsilon): positive allosteric modulator
- GABRA6 (gamma-aminobutyric acid type A receptor subunit alpha6): positive allosteric modulator
- GABRA3 (gamma-aminobutyric acid type A receptor subunit alpha3): positive allosteric modulator
- GABRD (gamma-aminobutyric acid type A receptor subunit delta): positive allosteric modulator
- GABRG3 (gamma-aminobutyric acid type A receptor subunit gamma3): positive allosteric modulator
- GABRA5 (gamma-aminobutyric acid type A receptor subunit alpha5): positive allosteric modulator
- GABRG2 (gamma-aminobutyric acid type A receptor subunit gamma2): positive allosteric modulator
- GABRG1 (gamma-aminobutyric acid type A receptor subunit gamma1): positive allosteric modulator

Compound: KETAZOLAM
